Organism: Mus musculus (genes given as human orthologs)
Source: Harmonizome dataset ENCODE Transcription Factor Binding Site Profiles
Set type: transcription factor binding site profile
Association: gene-transcription factor binding site profile associations by binding of transcription factor near transcription start site of gene in cell line
Measurement: transcription factor DNA-binding by ChIP-seq

Genes (2165):
AAAS, AADAT, AAGAB, AAMDC, AANAT, AARS2, ABAT, ABCA1, ABCA2, ABCA3, ABCB4, ABCB8, ABCB9, ABCC1, ABCC10, ABCC4, ABCC5, ABCD3, ABCD4, ABCF1, ABCG4, ABHD10, ABHD12, ABHD13, ABHD14A,
ABHD14B, ABHD15, ABHD17B, ABHD2, ABHD5, ABHD8, ABI1, ABI2, ABL1, ABL2, ABLIM3, ABR, ABT1, ABTB1, ABTB2, ACADM, ACADS, ACADVL, ACAP2, ACAP3, ACBD4, ACCS, ACD, ACE, ACER2,
ACER3, ACHE, ACKR3, ACLY, ACO2, ACOT11, ACOT2, ACOT7, ACOT9, ACOX1, ACRBP, ACSL1, ACSL3, ACSS2, ACSS3, ACTB, ACTG1, ACTL10, ACTL6A, ACTN1, ACTR1A, ACTR6, ACTR8, ACVR1, ACVR2A,
ACVR2B, ADAM11, ADAM12, ADAM17, ADAMTS1, ADAMTS16, ADAMTS17, ADAMTS2, ADAMTS3, ADAMTS7, ADAMTS8, ADAMTSL4, ADAMTSL5, ADAP1, ADAP2, ADCK5, ADCY2, ADCY5, ADCY7, ADCY9, ADD1, ADD2, ADGRA3, ADGRB1, ADGRB2,
ADGRG6, ADGRL1, ADGRL3, ADH5, ADIPOR1, ADK, ADM, ADNP, ADNP2, ADO, ADORA2A, ADORA2B, ADPGK, ADPRHL1, ADPRM, ADPRS, ADRA1A, ADRA1B, ADRA1D, ADRA2A, ADRA2B, ADRM1, ADSL, AEBP1, AEBP2,
AFAP1, AFAP1L2, AFF4, AFG3L1P, AFG3L2, AFMID, AGAP3, AGBL5, AGFG1, AGK, AGL, AGO1, AGO2, AGO3, AGPAT1, AGPAT2, AGPAT3, AGRN, AHCTF1, AHCYL1, AHCYL2, AHI1, AHRR, AIF1L, AIMP2,
AIP, AIPL1, AIRE, AJAP1, AJM1, AK8, AKAIN1, AKAP13, AKAP19, AKAP7, AKAP8, AKAP9, AKIRIN1, AKT1, AKT1S1, AKT2, AKTIP, ALAS1, ALCAM, ALDH16A1, ALDH18A1, ALDH1A2, ALDH2, ALDH3A2, ALDH5A1,
ALDH7A1, ALDOA, ALG12, ALG2, ALG3, ALG5, ALKBH2, ALKBH3, ALKBH7, ALKBH8, ALOX12P2, ALOXE3, ALPK1, ALPL, ALX4, ALYREF, AMDHD1, AMDHD2, AMER3, AMFR, AMH, AMIGO2, AMIGO3, AMMECR1L, AMN,
AMOTL2, AMZ2, ANAPC11, ANAPC2, ANAPC7, ANGEL1, ANGPT4, ANGPTL6, ANK1, ANKH, ANKHD1, ANKLE1, ANKMY2, ANKRA2, ANKRD13A, ANKRD13B, ANKRD13D, ANKRD16, ANKRD2, ANKRD28, ANKRD35, ANKRD37, ANKRD39, ANKRD44, ANKRD46,
ANKRD50, ANKRD52, ANKRD6, ANKRD60, ANKRD63, ANKS1A, ANKZF1, ANO2, ANO5, ANP32A, ANP32B, ANTXR2, ANXA5, AOC2, AP1AR, AP1G1, AP1M1, AP1M2, AP1S2, AP2A1, AP2B1, AP3B1, AP3M1, AP3S1, AP4E1,
AP4M1, AP4S1, AP5B1, AP5S1, AP5Z1, APBA1, APBA2, APBB2, APC, APCDD1, APEH, API5, APLP1, APLP2, APOA1, APOB, APOBEC3B, APOL2, APOLD1, APOO, APP, APPL1, AQP1, AQR, ARCN1,
ARF5, ARF6, ARFGEF1, ARFGEF3, ARFRP1, ARHGAP10, ARHGAP12, ARHGAP19, ARHGAP21, ARHGAP26, ARHGAP29, ARHGAP31, ARHGAP33, ARHGAP35, ARHGAP39, ARHGAP42, ARHGDIA, ARHGEF1, ARHGEF16, ARHGEF17, ARHGEF28, ARHGEF37, ARHGEF40, ARHGEF7, ARID1B,
ARID2, ARID3A, ARK2N, ARL15, ARL16, ARL2, ARL3, ARL4A, ARL4C, ARL4D, ARL5B, ARL5C, ARL6IP6, ARL8A, ARL8B, ARMC5, ARMC7, ARMCX1, ARMH3, ARPC1A, ARPC2, ARPC3, ARPC5L, ARRB1, ARRB2,
ARRDC1, ARRDC2, ARSB, ARSG, ARSI, ARTN, ARVCF, ASAP1, ASAP2, ASAP3, ASB16, ASB3, ASB4, ASB6, ASB7, ASCC3, ASCL1, ASCL2, ASCL4, ASF1A, ASF1B, ASGR1, ASIC1, ASL, ASPH,
ASPM, ASPSCR1, ASS1, ASTN1, ASXL2, ATAD2, ATAD2B, ATAT1, ATCAY, ATE1, ATF3, ATF7IP, ATG10, ATG101, ATG12, ATG16L1, ATG16L2, ATG2A, ATG2B, ATG3, ATG5, ATG9A, ATL1, ATL2, ATL3,
ATM, ATMIN, ATOH1, ATOH7, ATOH8, ATOSA, ATP11A, ATP11B, ATP11C, ATP1A1, ATP1A3, ATP1B1, ATP1B2, ATP2A2, ATP2A3, ATP2B1, ATP2C2, ATP5F1C, ATP5F1D, ATP5MC2, ATP5MC3, ATP5ME, ATP5MJ, ATP5PB, ATP5PD,
ATP5PF, ATP6V0B, ATP6V0C, ATP6V0D1, ATP6V1A, ATP6V1C1, ATP6V1D, ATP6V1G2, ATP7A, ATP8A1, ATP8B2, ATP9A, ATPAF2, ATPSCKMT, ATRAID, ATRNL1, ATXN1, ATXN1L, ATXN2, ATXN2L, ATXN3, ATXN7, ATXN7L1, ATXN7L2, ATXN7L3,
AUH, AUP1, AURKAIP1, AVEN, AVL9, AVPR1B, AXIN1, AXIN2, AZI2, AZIN1, B3GALNT1, B3GALNT2, B3GALT6, B3GAT2, B3GLCT, B3GNT1, B3GNT2, B3GNT3, B3GNT9, B4GALNT1, B4GALT2, B4GALT3, B4GALT4, B4GALT6, B9D1,
BABAM2, BACC1, BACE1, BACE2, BACH1, BAD, BAG1, BAG2, BAG3, BAG4, BAHCC1, BAHD1, BAIAP2L1, BAK1, BAMBI, BANF1, BARD1, BARHL1, BARX2, BASP1, BATF, BATF3, BAX, BAZ1A, BAZ1B,
BAZ2A, BBC3, BBIP1, BBOF1, BBS10, BBS12, BBS2, BBX, BCAM, BCAR1, BCAR3, BCAS3, BCCIP, BCDIN3D, BCL10, BCL2, BCL2L1, BCL2L11, BCL2L13, BCL2L2, BCL6B, BCL7A, BCL7B, BCL7C, BCL9,
BCL9L, BCLAF1, BCLAF3, BCR, BCS1L, BECN1, BEND3, BEND6, BEST2, BHLHE22, BHLHE40, BHLHE41, BICDL1, BICDL2, BID, BIN1, BIRC6, BIVM, BKGD, BLM, BLOC1S3, BLOC1S5, BMI1, BMP1, BMP2,
BMP4, BMP7, BMPR2, BMS1, BNC2, BNIP3L, BOC, BOD1L1, BOK, BOLA2, BOLA3, BOLL, BORCS6, BPI, BPTF, BRAF, BRD2, BRD3, BRD4, BRD7, BRF1, BRINP2, BRIP1, BRK1, BRMS1L,
BRPF3, BRWD3, BSCL2, BSG, BSPRY, BTBD10, BTBD16, BTBD17, BTBD3, BTBD6, BTBD8, BTC, BTF3, BTG1, BTG2, BTRC, BUD13, BUD31, BYSL, BZW1, BZW2, C10orf88, C11orf58, C11orf68, C11orf86,
C12orf42, C12orf43, C12orf57, C14orf93, C15orf40, C15orf61, C16orf46, C16orf86, C16orf90, C17orf75, C18orf32, C19orf12, C19orf47, C1GALT1, C1orf115, C1orf159, C1orf174, C1orf216, C1orf35, C1orf52, C1orf74, C1orf94, C1QBP, C1QC, C1QL3,
C1QL4, C20orf96, C22orf23, C2CD2, C2CD3, C2CD4A, C2CD4C, C2CD4D, C2CD5, C2orf42, C2orf76, C3orf70, C3orf80, C4orf36, C5orf22, C5orf24, C5orf63, C6orf136, C6orf89, C7orf25, C8G, C8orf34, C8orf76, C8orf82, C9orf40,
C9orf72, C9orf78, C9orf85, CA12, CA13, CA14, CA2, CAB39, CAB39L, CABP1, CABP2, CACHD1, CACNA1A, CACNA1H, CACNA2D3, CACNB3, CACNG2, CACUL1, CACYBP, CAD, CADM1, CADM3, CADM4, CADPS, CAGE1,
CALB2, CALM1, CALM2, CALM3, CAMK1D, CAMK2D, CAMK2G, CAMK2N1, CAMKMT, CAMP, CAMSAP3, CAMTA1, CAMTA2, CANT1, CANX, CAP1, CAP2, CAPN1, CAPN11, CAPN2, CAPN5, CAPN7, CAPNS2, CAPRIN1, CAPZA1,
CAPZB, CARD10, CARF, CARHSP1, CARM1, CASC3, CASD1, CASK, CASKIN1, CASKIN2, CASP2, CASP3, CASP6, CASP7, CASP8AP2, CASP9, CAST, CASZ1, CAT, CATSPER2, CAV1, CBFA2T2, CBL, CBLC, CBLL1,
CBLN1, CBLN3, CBR3, CBX2, CBX3, CBX4, CBX6, CC2D1B, CCAR2, CCBE1, CCDC102A, CCDC106, CCDC107, CCDC110, CCDC122, CCDC124, CCDC126, CCDC127, CCDC138, CCDC142, CCDC146, CCDC148, CCDC160, CCDC171, CCDC177,
CCDC18, CCDC181, CCDC25, CCDC38, CCDC40, CCDC59, CCDC6, CCDC71L, CCDC78, CCDC83, CCDC85A, CCDC85B, CCDC85C, CCDC88A, CCDC88C, CCDC90B, CCDC91, CCDC92, CCDC9B, CCER1, CCHCR1, CCIN, CCL1, CCM2, CCN1,
CCNA2, CCNB1, CCNE1, CCNE2, CCNF, CCNG2, CCNI, CCNJ, CCNL1, CCNL2, CCNO, CCNT1, CCNY, CCNYL1, CCP110, CCPG1, CCR10, CCR4, CCSAP, CCSER1, CCT5, CCT7, CD164, CD24, CD2BP2,
CD300LG, CD47, CD55, CD6, CD7, CD81, CD96, CDAN1, CDC123, CDC14A, CDC16, CDC25B, CDC26, CDC34, CDC42BPG, CDC42EP2, CDC42EP3, CDC42EP4, CDC42SE1, CDC45, CDC5L, CDC7, CDC73, CDCA4, CDCA7L,
CDH11, CDH22, CDH23, CDH24, CDH4, CDH6, CDIPT, CDK1, CDK13, CDK14, CDK16, CDK17, CDK2, CDK20, CDK2AP1, CDK2AP2, CDK5R1, CDK5R2, CDK5RAP1, CDK5RAP2, CDK5RAP3, CDK8, CDK9, CDKL5, CDKN1B,
CDKN2A, CDKN2AIP, CDKN2B, CDNF, CDPF1, CDR2, CDS1, CDS2, CDYL2, CEBPA, CEBPB, CEBPD, CELF1, CELF5, CELF6, CELSR1, CELSR3, CEMIP, CENATAC, CENPB, CENPC, CENPK, CENPN, CENPS, CENPT,
CENPU, CEP112, CEP120, CEP131, CEP152, CEP162, CEP19, CEP350, CEP57, CEP68, CEP76, CEP85, CEP95, CEPT1, CERCAM, CERS2, CERS5, CETN3, CFAP100, CFAP184, CFAP210, CFAP276, CFAP298, CFAP299, CFAP300,
CFAP68, CFAP97D1, CFDP1, CFL1, CFLAR, CFTR, CGGBP1, CGNL1, CGREF1, CHAC2, CHAD, CHAT, CHCHD5, CHCHD6, CHCT1, CHD1, CHD1L, CHD7, CHD9, CHKA, CHKB, CHMP1A, CHMP3, CHMP5, CHMP6,
CHORDC1, CHP1, CHPF, CHPF2, CHRM1, CHRM4, CHRNA2, CHRNA7, CHST15, CHST2, CHST3, CHST8, CHSY3, CHTOP, CHURC1, CIAO1, CIAO2A, CIAPIN1, CIART, CIB1, CIB2, CIBAR1, CIBAR2, CIC, CIMIP5,
CIROZ, CIT, CITED1, CITED2, CIZ1, CKAP4, CKLF, CKS2, CLASP2, CLASRP, CLBA1, CLCF1, CLCN2, CLCN3, CLCN4, CLCN6, CLDN1, CLDN23, CLDN5, CLEC4G, CLHC1, CLIC1, CLIC4, CLINT1, CLIP1,
CLIP2, CLK1, CLK2, CLK3, CLK4, CLMN, CLOCK, CLPB, CLPSL2, CLTC, CLU, CMAS, CMC2, CMTM3, CMTM6, CMTM8, CNBD2, CNEP1R1, CNFN, CNIH1, CNIH2, CNIH3, CNKSR3, CNN2, CNN3,
CNNM2, CNNM3, CNNM4, CNOT1, CNOT10, CNOT6, CNPPD1, CNTNAP1, COA4, COA5, COBLL1, COG1, COG2, COG3, COG5, COG6, COIL, COL12A1, COL13A1, COL14A1, COL16A1, COL1A1, COL22A1, COL23A1, COL26A1,
COL27A1, COL6A2, COL9A2, COLGALT1, COMMD1, COMMD2, COMT, COMTD1, COPA, COPB1, COPB2, COPG1, COPG2, COPRS, COPS3, COPS4, COPS5, COPS7A, COPS8, COPZ1, COQ10B, COQ2, COQ8A, COQ9, CORO1C,
CORO2A, CORO2B, CORO6, CORO7, COTL1, COX10, COX11, COX14, COX15, COX18, COX19, COX20, COX4I1, COX5B, COX6A1, COX6B2, COXFA4L3, CPD, CPE, CPEB1, CPEB2, CPEB3, CPEB4, CPLANE1, CPLX2,
CPNE1, CPNE2, CPNE3, CPNE4, CPNE8, CPOX, CPSF1, CPSF3, CPSF6, CPSF7, CPT1A, CPT2, CPXM2, CPZ, CR1L, CR2, CRADD, CRAMP1, CRB3, CRBN, CREB1, CREB3, CREB3L1, CREBBP, CREBL2,
CREBRF, CREBZF, CREG1, CREG2, CRELD1, CRELD2, CRH, CRIP2, CRIPT, CRISPLD2, CRK, CRKL, CRLF1, CRLS1, CROCC, CROT, CRTAC1, CRTC1, CRTC3, CRY1, CRYBA2, CRYBG1, CRYZ, CSDE1, CSE1L,
CSF1, CSF2RA, CSK, CSNK1A1, CSNK1D, CSNK1G1, CSNK2A2, CSPP1, CSRNP2, CSRP2, CST3, CSTF2, CSTF2T, CSTF3, CTBP1, CTBP2, CTBS, CTC1, CTCF, CTDSP1, CTDSP2, CTNNA1, CTNNA3, CTNNAL1, CTNNBIP1,
CTSA, CTSH, CTSL, CTTN, CTXN1, CUEDC1, CUL1, CUL3, CUL4A, CUL5, CUTA, CUTC, CUX1, CWC27, CWF19L1, CWF19L2, CXADR, CXCL1, CXCL12, CXCL2, CXCR4, CXXC1, CXXC5, CYB561, CYB561D1,
CYB5D2, CYB5R3, CYB5R4, CYBA, CYC1, CYFIP2, CYP1B1, CYP24A1, CYP27B1, CYP2R1, CYP2W1, CYP46A1, CYP51A1, CYREN, CYS1, CYSTM1, CYTH1, CYTH3, CYTIP, CYTL1, DACT3, DAGLA, DALRD3, DAND5, DAP,
DAP3, DAPK1, DAPK2, DAXX, DAZAP2, DAZL, DBI, DBNL, DBP, DBT, DCAF10, DCAF12, DCAF15, DCAF17, DCAF6, DCAF8, DCAKD, DCDC2, DCHS1, DCLK1, DCP1A, DCP1B, DCPH1, DCTN1, DCTN2,
DCTN6, DCTPP1, DCUN1D3, DDA1, DDAH2, DDB1, DDHD1, DDHD2, DDIAS, DDIT4, DDR1, DDT, DDX17, DDX18, DDX20, DDX21, DDX23, DDX24, DDX27, DDX41, DDX46, DDX47, DDX5, DDX50, DDX51,
DDX52, DDX54, DDX55, DEAF1, DECR2, DEDD, DEDD2, DEF6, DEF8, DEGS1, DEK, DENND10, DENND1A, DENND2A, DENND4B, DENND4C, DENND5B, DENND6A, DENND6B, DENR, DEPTOR, DERL2, DES, DESI1, DESI2,
DET1, DEUP1, DGAT1, DGCR6, DGCR8, DGKD, DGKZ, DHFR, DHODH, DHRS1, DHRS13, DHRS3, DHRS4, DHRS7, DHX16, DHX32, DHX33, DHX34, DHX38, DHX57, DHX8, DIAPH1, DIDO1, DIP2A, DIP2B,
DIPK1A, DIRAS2, DIS3L, DIS3L2, DISC1, DKK4, DLAT, DLEU2, DLG3, DLGAP2, DLGAP4, DLK2, DLL1, DLL3, DLL4, DMAC2, DMTF1, DNAAF1, DNAAF2, DNAAF4, DNAAF9, DNAH7, DNAI1, DNAJA1, DNAJA3,
DNAJB1, DNAJB14, DNAJB2, DNAJB3P, DNAJB4, DNAJB5, DNAJB6, DNAJB9, DNAJC1, DNAJC11, DNAJC12, DNAJC16, DNAJC18, DNAJC19, DNAJC22, DNAJC3, DNAJC7, DNAJC9, DNASE1L3, DNER, DNLZ, DNM1, DNM1L, DNMBP, DNMT3A,
DNMT3B, DNMT3L, DNPEP, DNPH1, DNTTIP2, DOCK1, DOCK3, DOCK5, DOCK8, DOCK9, DOK4, DONSON, DOP1A, DOP1B, DORIP1, DOT1L, DPF3, DPH3, DPH7, DPP3, DPP8, DPY19L1, DPY19L4, DPYSL2, DPYSL3,
DPYSL4, DPYSL5, DR1, DRAM2, DRAP1, DRC2, DRC8, DRD1, DRG1, DROSHA, DSCAM, DSCR8, DSEL, DST, DSTN, DSTYK, DTD1, DTL, DTWD2, DTX3L, DTX4, DTYMK, DUOXA1, DUS1L, DUS3L,
DUS4L, DUSP1, DUSP10, DUSP12, DUSP13B, DUSP16, DUSP23, DUSP28, DUSP3, DUSP4, DUSP6, DUSP7, DUSP8, DUT, DVL1, DYNC1I1, DYNC1I2, DYNC1LI1, DYNC1LI2, DYNC2H1, DYNLL1, DYRK1A, DZANK1, DZIP3, E2F5,
EARS2, EBF1, EBF2, EBF4, EBPL, ECD, ECE2, ECEL1, ECH1, ECHDC1, ECHDC2, ECI1, ECT2, ECT2L, EDA, EDAR, EDARADD, EDEM3, EDN1, EDRF1, EEA1, EEF1A1, EEF1D, EEF1E1, EEF1G,
EEF2, EEF2K, EEF2KMT, EEIG1, EEIG2, EFCAB14, EFHC1, EFHD2, EFNA1, EFNA4, EFNA5, EFNB1, EFNB2, EFR3A, EGF, EGLN1, EGR1, EGR2, EHBP1, EHBP1L1, EHD1, EHD2, EHD3, EID2B, EIF1,
EIF1AD, EIF1AX, EIF1B, EIF2B1, EIF2B4, EIF2S1, EIF2S3, EIF3B, EIF3E, EIF3G, EIF3I, EIF4A1, EIF4A2, EIF4B, EIF4E, EIF4E2, EIF4EBP1, EIF4EBP2, EIF4G2, EIF4G3, EIF4H, EIF5, EIF5A, EIF5B, ELAC1,
ELAVL3, ELAVL4, ELF3, ELF4, ELFN2, ELK3, ELK4, ELL2, ELMO1, ELMO2, ELN, ELOVL1, ELOVL2, ELOVL7, ELP2, ELP4, EMC8, EMG1, EMILIN2, EML2, EML3, EML5, EMP2, EMP3, EMSY,
EMX2, EMX2OS, ENC1, ENDOD1, ENDOV, ENKD1, ENO4, ENOPH1, ENTPD2, ENTPD5, ENTPD6, ENTPD7, ENY2, EOGT, EOMES, EP300, EP400, EPAS1, EPB41, EPB41L2, EPB41L4A, EPB41L4B, EPC1, EPC2, EPCAM,
EPHA4, EPHB1, EPHB3, EPHB6, EPM2A, EPM2AIP1, EPN2, EPN3, EPOP, EPRS1, EPS8, EPS8L2, ERAP1, ERBB3, ERBIN, ERC2, ERCC1, ERCC5, ERCC6L, ERCC8, ERFE, ERICH2, ERLEC1, ERLIN2, ERMP1,
ERO1B, ERP29, ERP44, ERRFI1, ESAM, ESCO1, ESD, ESPN, ESR2, ESRP1, ESRRG, ESYT1, ESYT2, ESYT3, ETAA1, ETS1, ETS2, ETV2, ETV4, ETV5, EVA1C, EWSR1, EXD1, EXD2, EXOC6,
EXOC8, EXOG, EXOSC4, EXOSC6, EXOSC7, EXOSC8, EXOSC9, EXT2, EXTL3, EYA2, F2RL1, F3, F8A1, FA2H, FAAH, FAAP100, FAAP20, FABP3, FABP5, FADD, FADS1, FADS2, FADS6, FAF1, FAF2,
FAM107B, FAM117B, FAM120A, FAM120AOS, FAM124A, FAM131B, FAM133B, FAM13B, FAM149B1, FAM156A, FAM162A, FAM167B, FAM168A, FAM168B, FAM171A1, FAM171A2, FAM171B, FAM174A, FAM174C, FAM178B, FAM184A, FAM185A, FAM187B, FAM199X, FAM20A,
FAM219A, FAM220A, FAM221A, FAM222A, FAM228B, FAM229A, FAM241B, FAM3A, FAM3C, FAM43A, FAM43B, FAM53A, FAM53B, FAM76A, FAM76B, FAM78A, FAM78B, FAM89B, FANCA, FANCB, FANCC, FANCI, FANCL, FANCM, FANK1,
FAR1, FARP1, FASN, FASTK, FAT4, FAXC, FBH1, FBL, FBLN1, FBN1, FBN2, FBP2, FBXL14, FBXL15, FBXL16, FBXL17, FBXL2, FBXL20, FBXL22, FBXL3, FBXL5, FBXL6, FBXL7, FBXL8, FBXO11,
FBXO17, FBXO2, FBXO22, FBXO28, FBXO3, FBXO30, FBXO32, FBXO33, FBXO34, FBXO38, FBXO42, FBXO44, FBXO47, FBXO6, FBXO7, FBXO9, FBXW11, FBXW2, FBXW5, FBXW8, FBXW9, FCHO2, FCHSD2, FDX1, FDXACB1,
FEM1A, FEM1B, FES, FGD6, FGF18, FGF19, FGF3, FGFBP3, FGFR1OP2, FGFR2, FGFR3, FGFR4, FGFRL1, FHDC1, FHIP2A, FHIP2B, FHL3, FHOD3, FICD, FIGNL1, FIMP1, FIP1L1, FITM2, FIZ1, FJX1,
FKBP10, FKBP1B, FKBP2, FKBP3, FKBP4, FKRP, FLI1, FLII, FLJ22184, FLNB, FLOT1, FLOT2, FLRT3, FLT3LG, FLVCR1, FLVCR2, FMC1, FMNL1, FMNL3, FNBP1L, FNBP4, FNDC3A, FNDC3B, FNDC4, FNDC8,
FNTA, FOS, FOSB, FOSL2, FOXA2, FOXA3, FOXB1, FOXC1, FOXC2, FOXD2, FOXD3, FOXF1, FOXI3, FOXJ1, FOXO1, FOXO6, FOXP4, FOXQ1, FOXRED2, FPGS, FPGT, FRA10AC1, FRAT2, FRG1, FRMD3,
FRMD5, FRMD6, FRS2, FRS3, FRYL, FSD1L, FST, FTSJ3, FUBP1, FUCA1, FUS, FUT4, FUT7, FUT8, FUZ, FXN, FXR2, FXYD5, FYB2, FYN, FYTTD1, FZD1, FZD10, FZD2, FZD3,
FZD4, FZD5, FZD7, FZD8, FZR1, G0S2, G3BP2, G6PD, GAA, GAB1, GABARAPL1, GABBR1, GABBR2, GABPA, GABPB1, GABPB2, GAD1, GADD45A, GADD45B, GADD45G, GADD45GIP1, GALC, GALE, GALNS, GALNT1,
GALNT10, GALNT14, GALNT4, GALR1, GALT, GAN, GAPVD1, GAREM1, GAREM2, GART, GAS1, GAS2L1, GAS5, GAS6, GASK1B, GATA3, GATA5, GATA6, GATAD1, GATAD2A, GBE1, GBP3, GCAT, GCC1, GCH1,
GCHFR, GCKR, GCLC, GCLM, GCN1, GCSH, GDA, GDE1, GDF15, GDF2, GDF5, GDF6, GDF7, GDI1, GDI2, GDNF, GDPD1, GDPD2, GDPGP1, GEMIN4, GEMIN5, GEMIN7, GEN1, GET3, GFER,
GFI1B, GFM1, GFOD2, GFRA1, GFRA2, GGA1, GGA2, GGACT, GGCT, GGNBP2, GGT7, GHR, GID4, GIGYF1, GIGYF2, GIMAP3P, GIMAP8, GIN1, GINS1, GINS4, GIPC1, GIPC3, GIT2, GJA4, GJB2,
GJC2, GJD3, GLB1, GLE1, GLG1, GLI1, GLI2, GLIPR2, GLIS2, GLIS3, GLRX3, GLS, GLTP, GLUD1, GLUL, GLYR1, GMFG, GNA14, GNAI1, GNAI2, GNAI3, GNAZ, GNB1, GNB2, GNB3,
GNG10, GNG12, GNG3, GNG5, GNG7, GNG8, GNL1, GNPDA1, GNPTAB, GOLGA5, GOLIM4, GOLM2, GOLPH3, GON7, GORASP1, GORASP2, GOSR1, GOSR2, GOT2, GP9, GPAA1, GPAT3, GPAT4, GPATCH8, GPBP1,
GPBP1L1, GPC1, GPC2, GPC4, GPCPD1, GPD1L, GPR107, GPR108, GPR135, GPR137, GPR150, GPR155, GPR156, GPR157, GPR160, GPR162, GPR176, GPR180, GPR3, GPR37, GPR39, GPR4, GPRIN3, GPS1, GPSM1,
GPX1, GPX4, GRAMD1A, GRB14, GRHL1, GRHPR, GRIFIN, GRIK4, GRIN2A, GRIN2B, GRIN2C, GRIN3A, GRIP1, GRK2, GRK4, GRK5, GRM8, GRN, GRPEL1, GRPEL2, GRSF1, GSE1, GSG1L, GSK3A, GSK3B,
GSKIP, GSTCD, GSTM1, GSTO2, GSTP1, GSX2, GTF2H1, GTF2H2, GTF2H3, GTF2I, GTF3C5, GTPBP4, GUCA1A, GUCD1, GUCY1A2, GUCY1B2, GUF1, GUK1, GULP1, GUSB, GYPA, GYPC, GYS1, GZF1, H1-10,
H2AX, H2AZ1, H2AZ2, H3-3A, H3-3B, H6PD, HABP4, HACD3, HADH, HAGHL, HAP1, HAPLN1, HAPSTR1, HAS2, HAS3, HASPIN, HAT1, HAUS8, HBEGF, HBP1, HCFC1, HCN1, HCN3, HCRT, HCRTR1,
HDAC1, HDAC10, HDAC2, HDAC3, HDDC2, HROB, HYCC1, IFT38, ILRUN, INKA1, INTS13, INTS15, INTS6L, KICS2, KNL1, LIAT1, LMTK1, LRATD1, LRMDA, LTAP1, MACIR, MCRIP2, MCUB, MIA2, MICOS13,
MIDEAS, MIMS2, MINDY1, MINDY2, MINDY3, MINDY4, MISO1, MIX23, MOSMO, MRM2, MRNIP, MTRES1, NALF1, NAXD, NCBP3, NDUFAF8, NIBAN2, NIBAN3, NIPSNAP2, NKAPD1, NOCT, ODR4, PABIR1, PGCKA1, PGGHG,
PIERCE1, PIERCE2, POU2AF3, PRMT2IP, PRXL2C, PSME3IP1, QTGAL, RAB5IF, RAMAC, RBIS, RETREG1, RETREG2, REX1BD, RFLNB, RIMOC1, RIOX1, RIPOR1, RIPOR3, RMP64, RUMY1, SACK1D, SACK1H, SELENOI, SHLD2, SINHCAF,
SIRAL1, SIRAL2, SLF2, SLX9, SPACA9, SPEM2, SPINDOC, SPMIP4, STPG4, STUM, SVBP, TAFA3, TASOR, TCIM, TEDC1, TEKTIP1, TENT5A, TENT5B, TENT5C, TEPSIN, TIMCC, TMEM250, TMEM267, TMEM268, TRIR,
TSLIG2, TSLIG3A, TSLIG3C, UTP25, VPS26C, VPS35L, VPS50, VSIR, WDCP, WHRN, XTBD1, YJU2, ZFTA, ZFTRAF1, ZNG1A

Gene list: CTCF_small intestine_mm9_1
